# NSC-645827

Organism: Homo sapiens
Source: DGIdb

Targets (5):
- FEN1 (flap structure-specific endonuclease 1): DTC
- RACGAP1 (Rac GTPase activating protein 1): DTC
- MITF (melanocyte inducing transcription factor): DTC
- IDH1 (isocitrate dehydrogenase (NADP(+)) 1): DTC
- EYA2 (EYA transcriptional coactivator and phosphatase 2): DTC
